microRNA set: MSL3
Species: Homo sapiens
Database: miEAA, miRTarBase mature

microRNAs (13):
- hsa-let-7f-5p
- hsa-miR-10a-5p
- hsa-miR-10b-5p
- hsa-miR-148a-3p
- hsa-miR-16-5p
- hsa-miR-185-5p
- hsa-miR-186-5p
- hsa-miR-18a-5p
- hsa-miR-196a-5p
- hsa-miR-26a-5p
- hsa-miR-421
- hsa-miR-484
- hsa-miR-92a-3p
